# photosynthetic electron transport chain

Organism: Arabidopsis thaliana
Source: Gene Ontology annotations
Aspect: biological process
Evidence codes: IBA biological aspect of ancestor; IEA electronic annotation; IMP mutant phenotype; TAS traceable author statement

A process, occurring as part of photosynthesis, in which light provides the energy for a series of electron carriers to operate together to transfer electrons and generate a transmembrane electrochemical gradient.

Genes annotated directly (18):
- PGR7 (proton gradient regulation 7): acts upstream of or within, IMP PMID:20657737
- PSBQA (photosystem II subunit QA): involved in, IBA
- FNR1 (ferredoxin-NADP[+]-oxidoreductase 1): acts upstream of or within, IMP PMID:18410491
- petA (cytochrome f): acts upstream of or within, TAS PMID:7923416
- AT1G78995 (uncharacterized protein): acts upstream of or within, IMP PMID:33554065
- FRO7 (ferric reduction oxidase 7): acts upstream of or within, IMP PMID:18647837
- PQL3 (PsbQ-like 3): acts upstream of or within, IMP PMID:20430763 | involved in, IBA
- PSAO (photosystem I subunit O): involved in, IMP PMID:15169790; IBA
- ACDO1 (Protein kinase superfamily protein): involved in, IMP PMID:24267661
- PETC (photosynthetic electron transfer C): acts upstream of or within, TAS PMID:12040099 | involved in, IEA
- FED A (2Fe-2S ferredoxin-like superfamily protein): acts upstream of or within, IMP PMID:18494733; TAS PMID:2102830
- PAA2: acts upstream of or within, IMP PMID:15772282
- PSBQ-2 (photosystem II subunit Q-2): involved in, IBA
- PnsL2 (PsbQ-like 2): acts upstream of or within, IMP PMID:20430763 | involved in, IBA
- PnsL3 (PsbQ-like 1): acts upstream of or within, IMP PMID:20430763 | involved in, IBA
- TAP38 (thylakoid-associated phosphatase 38): acts upstream of or within, IMP PMID:20126264
- PAA1: acts upstream of or within, IMP PMID:15772282 | involved in, IMP PMID:12782727
- NdhS (NAD(P)H-quinone oxidoreductase subunit S): involved in, IMP PMID:24225949; IEA; IBA

Genes annotated directly: involved in, IEA (5):
petD psbB psbC psbE psbF

Further genes annotated to more specific terms (24):
ABC4, AT5G59400, ATPC1, ATPD, CPFTSY, CRR3, HCEF1, NDF5, NdhL, PGP1, PGR5, PGR5-LIKE A, PGRL1B, PnsB1, PnsB2, PnsB3, PnsB4, psaC, PSAG, PSAK, psbA, psbD, PSI-P, TROL

Identifier: GO:0009767
Synonyms: electron carrier, chlorophyll electron transport system
Parent terms: is a electron transport chain; part of photosynthesis, light reaction
Child terms with annotated genes: photosynthetic electron transport in photosystem II (10); photosynthetic electron transport in photosystem I (17)
